Organism: Homo sapiens
Source: Harmonizome dataset HMDB Metabolites of Enzymes
Set type: metabolite
Association: protein-metabolite associations by manual literature curation
Measurement: association by literature curation

Genes (39):
PIGU, PIGG, PIGM, CD1E, NPC2, PIGW, PIGL, PIGA, GBGT1, CD1B, PIGS, CD1A, CD1D, PIGT, PIGK, PIGH, CD1C, PIGN, B3GALT5, PIGX, PIGB, PIGZ, GBA2, PLEKHA8P1, PIGP,
PIGY, PIGQ, PIGF, PIGO, PIGV, B3GNT5, GPAA1, PLEKHA8, GM2A, CPTP, LBP, GLTP, GLTPD2, PIGC

Set: Ganglioside GT1b (d18:0/22:0)
Link: http://www.hmdb.ca/metabolites/HMDB11969
